endocytosis (GO:0006897)
Drosophila melanogaster, FlyEnrichr library GO Biological Process GeneRIF Predicted zscore

Set type: genes predicted for the term from their co-expression with genes already linked to it

Genes (63):
- chinmo (Chronologically inappropriate morphogenesis)
- dl (dorsal)
- babo (baboon)
- Map205 (Microtubule-associated protein 205)
- PAPLA1 (Phosphatidic Acid Phospholipase A1)
- MTF-1 (Metal response element-binding Transcription Factor-1)
- Pat1 (Protein interacting with APP tail-1)
- pes (peste)
- CHES-1-like (Checkpoint suppressor 1-like)
- CrebB (Cyclic-AMP response element binding protein B)
- mask (multiple ankyrin repeats single KH domain)
- Su(dx) (Suppressor of deltex)
- rno (rhinoceros)
- Apc (APC-like)
- schlank (schlank)
- Polr2A (RNA polymerase II subunit A)
- Patronin (patronin)
- cher (cheerio)
- Ire1 (Inositol-requiring enzyme-1)
- Pi3K92E (Phosphatidylinositol 3-kinase 92E)
- Myc (Myc)
- Mrtf (Myocardin-related transcription factor)
- Pak3 (Pak3)
- Crtc (CREB-regulated transcription coactivator)
- wts (warts)
- fs(1)h (female sterile (1) homeotic)
- C1GalTA (Core 1 Galactosyltransferase A)
- l(2)gd1 (lethal (2) giant discs 1)
- kuz (kuzbanian)
- Sik3 (Salt-inducible kinase 3)
- mbc (myoblast city)
- Prestin (prestin)
- Myo31DF (Myosin 31DF)
- trr (trithorax-related)
- SCAR (SCAR)
- Myd88 (Myd88)
- Rok (Rho kinase)
- RhoGEF2 (Rho guanine nucleotide exchange factor 2)
- kst (karst)
- poe (purity of essence)
- shn (schnurri)
- puc (puckered)
- larp (La related protein)
- bun (bunched)
- subdued (subdued)
- Dcr-1 (Dicer-1)
- CrebA (Cyclic-AMP response element binding protein A)
- mld (molting defective)
- C3G (C3G guanyl-nucleotide exchange factor)
- Stat92E (Signal-transducer and activator of transcription protein at 92E)
- Pld (Phospholipase D)
- Hipk (Homeodomain interacting protein kinase)
- LKRSDH (Lysine ketoglutarate reductase/saccharopine dehydrogenase)
- kibra (kibra)
- Graf (GTPase regulator associated with FAK)
- Sec16 (Secretory 16)
- HDAC4 (Histone deacetylase 4)
- Slik (Sterile20-like kinase)
- InR (Insulin-like receptor)
- wge (winged eye)
- Bruce (BIR repeat containing ubiquitin-conjugating enzyme)
- Rab6 (Rab6)
- hep (hemipterous)
